GO term: positive regulation of secretory granule organization
Species: Homo sapiens
Database: Gene Ontology annotations
Description: Any process that activates or increases the frequency, rate or extent of secretory granule organization.
Identifier: GO:1904411
Synonyms: positive regulation of secretory granule organisation; up regulation of secretory granule organisation; up regulation of secretory granule organization; up-regulation of secretory granule organisation; up-regulation of secretory granule organization; upregulation of secretory granule organisation
Parent terms: is a positive regulation of organelle organization; is a regulation of secretory granule organization
Regulates: positively regulates secretory granule organization
Aspect: biological process
Evidence codes: IEA electronic annotation

Genes annotated directly (1):
- OSBP (oxysterol binding protein): involved in, IEA
